Organism: Homo sapiens
Source: ChEA3 tissue library, lymphatic
Content: genes co-expressed with the factor in samples of this tissue

Co-expressed genes (300):
SYT5, OCEL1, LENG1, DOC2A, ELMOD3, TSLIG1, MRPL53, RASL10B, DNAJC17, UQCC3, ATAD3C, C12orf43, ARPC5L, SH2D3A, NDUFA3, STOML1, LRRC56, PGLS, RP11-44M6.3, TMEM143, CHURC1-FNTB, SWSAP1, RP11-87C12.2, TMEM38A, MAP1LC3C,
UQCR10, WDR83, RAD9A, TNNT2, FAAP20, AC019109.1, ATP6V0C, CACNG2, CCDC159, POP5, MAGOH, CTD-2369P2.10, PCYT1B, MTND4P30, RPL34P3, PIDD1, ZNF576, CCDC167, U2AF1L4, TFAP4, RP11-753E22.2, COPS7B, RBM22P2, IAPP, AP000568.2,
EIF1, LRAT, QPCTL, UBXN11, CKS1BP5, HMGB1P39, SUGP1, CTC-661I16.2, CMB9-22P13.1, FUZ, GDPGP1, C2orf80, TMEM223, TRAPPC1, GCHFR, TIMM13, EFHB, TCEA1P3, RP11-346I3.2, CDV3P1, MISO1, GRIN2C, POU5F1B, COX19, CLASRP,
PPM1N, ANKRD54, RPL28, NR1I3, RPS6P20, RABEPK, RP11-542E6.3, SPIN2A, C1orf50, MOGAT3, DEGS2, MTATP6P14, MTND2P12, BNIP3P37, MUTYH, PTCD1, PSMD9, RP11-208P4.1, ATP5PFP1, HEPACAM, HYPK, HOOK2, PIN4P1, NOP10, HSP90AB6P,
RPLP1P11, HMGB3P11, RP11-112N19.1, RP11-666O2.5, LHPP, ANKRD23, LA16C-431H6.6, RPL21P135, RP3-510O8.3, RP11-265D20.1, MPLKIP, NACA4P, COL28A1, CEP19, RP3-476K8.4, TRNAU1AP, RPS15AP25, RP11-344H11.5, ILKAP, H3-5, ORC6, RP11-123M21.2, FSCN3, RP11-864N7.2, KRTAP7-1,
TIMM50, RP3-339A18.3, PHYKPL, BSND, MILR1, RP1-182O16.1, CYCSP1, CHCHD3P1, RP11-543E8.2, HNRNPKP3, HNRNPA1P46, TMEM160, CTC-260F20.3, RPS23P7, ACOXL, NPM1P8, SPAG7, RPL10P1, SEPTIN7P7, OPHN1, RP11-804H8.5, CARM1LP, PABPC3, RP4-570O12.2, MOG,
ATOX1, RP11-270M14.1, RP11-486A14.1, STX4, PTMAP2, TEX264, E2F3P2, GS1-393G12.13, ASS1P6, CCDC61, CTD-2550O8.5, RP11-1099M24.7, SLC36A2, NRIP2, SYN2, RP5-836E8.1, PCMTD1P2, SGSM3, ZNF446, RHBG, HMGB1P12, ZNF90, TTYH1, APBA3, COX7A2,
RP3-417G15.1, TMEM120B, RDH13, RP11-77B22.1, RP11-809N15.3, RPS4XP20, CFAP97D1, CDHR4, TCF25, PSD, ACAP1, SMIM5, ACTBL2, NUCLEOLINP2, AP000619.6, CDK11A, ACTL11P, AL354828.1, CYCSP22, ENSAP1, CDH7, HMGB3P31, BORCS8, ARMC9, LRRC69,
TRIM73, CYP27C1, CIRSR, FSAF1, DNAJC4, EIF5AP2, AC092638.2, NPAP1P3, RPSAP28, BLOC1S2, CTD-2014N11.1, RP11-343B5.1, GFI1B, CTC-559E9.2, SVOP, BORCS8-MEF2B, GPM6A, AC092569.2, ARFIP2, RPS8P6, ILDR1, RP11-566K19.12, ANKZF1, AC012454.4, KCNJ3,
NEUROD1, LOC102724594, CFAP107, RABAC1, TRAPPC2L, H2AC25, AC005363.9, RP5-837J1.1, NPM1P43, ATG10, HAUS8, COPE, RP13-93L13.2, RPL5P8, RPS23P4, WBP11P1, RP11-813P10.2, CRX, AC073065.3, ZFP82, HSPD1P8, RP4-775C13.1, SAG, RP3-406A7.3, TUBD1,
UBBP3, RPL39L, BCAS4, RP1-102G20.2, NUCKS1P1, ZNF213, RPS4XP23, MTIF3, HLA-DRB8, TMEM134, RP11-512F24.1, RIOK3P1, NLRP4, RP11-229A12.2, RP11-478H16.1, SNRPCP20, RP11-691N7.6, PDRG1, IGHVII-30-43, TBC1D7, RP11-503N18.5, CCDC163, LRTOMT, RP11-389O22.4, RP11-229P13.2,
CHST5, CIMIP5, RP11-12J10.3, RP11-106M7.4, RFX1, RP11-354K4.1, ZCWPW1, RP11-820K3.2, SLC25A5P5, RBM34, WFDC8, LRRC24, IFT20, SPG7, COX5BP1, DNAJA1P4, EPN1, DCAF13P2, MARK4, RPSAP48, RP11-400K9.1, LYSMD2, RP1-146I3.1, RPSAP25, ZBTB8B

Transcription factor: ZNF414 (zinc finger protein 414)
